Disease: inflammatory poikiloderma with hair abnormalities and acral keratoses
Species: Danio rerio
Database: Alliance of Genome Resources disease annotations
Description: A skin disease characterized by mottled hyper- and hypopigmentation of the skin, sparse scalp hair and eyelashes, sparse or absent eyebrows, and palmoplantar keratoses that has material basis in homozygous mutation in the LTV1 gene on chromosome 6q24.2.
Identifier: DOID:0070510
Synonyms: IPHAK; LIPHAK; LIPHAK syndrome
Parent terms: is a autosomal recessive disease; is a pigmentation disease; is a palmoplantar keratosis; is a hair disease; is a Skin Abnormalities
Evidence codes: IEA electronic annotation

Associated genes (1):
- ltv1 (LTV1 ribosome biogenesis factor): implicated via orthology, IEA based on LTV1 (Hsa), LTV1 (Sce)
